# regulation of viral budding via host ESCRT complex

Organism: Homo sapiens
Source: miEAA, miRPathDB GO Biological process mature

microRNAs (1):
- hsa-miR-331-3p
